# [glutamate-ammonia-ligase] adenylyltransferase activity

Organism: Pseudomonas aeruginosa PAO1
Source: Gene Ontology annotations
Aspect: molecular function
Evidence codes: IBA biological aspect of ancestor; IEA electronic annotation

Catalysis of the reaction: ATP + [L-glutamate:ammonia ligase (ADP-forming)] = diphosphate + adenylyl-[L-glutamate:ammonia ligase (ADP-forming)].

Genes annotated directly (1):
- glnE (bifunctional glutamine-synthetase adenylyltransferase/deadenyltransferase): enables, IEA; IBA

Identifier: GO:0008882
Synonyms: ATP:[glutamate-ammonia-ligase] adenylyltransferase activity; glutamate-ammonia-ligase adenylyltransferase activity
Parent terms: is a adenylyltransferase activity
